hereditary retinal dystrophy
Homo sapiens, DISEASES (Jensen lab), knowledge channel; confidence from 1 to 5

Identifier: DOID:8500
Parent terms: is a fundus dystrophy; is a Hereditary Eye Diseases
Child terms with annotated genes: autosomal dominant vitreoretinochoroidopathy (1)

Genes annotated directly (1):
- BEST1 (bestrophin 1): confidence 5, MedlinePlus
